Organism: Mus musculus
Source: Enrichr library Allen Brain Atlas
Set type: genes expressed above or below the brain average in a brain structure
Resource: http://www.brain-map.org/

Up-regulated or higher (301):
Abcc8, Abcg8, Ache, Adam17, Adra2b, Agxt2, Aldh1a2, Aldh1l1, Aldh5a1, Aldoc, Amtn, Ang, Ankrd34b, Apoc4, Atp2c1, Atp5mc3, Atp8b3, B3galt5, B3gat3, Batf3, Bcl10, Bcl7a, Bend6, Btbd16, Btn2a2,
C16ORF74, C1ql2, C2cd4c, C3ORF67, Cachd1, Camsap3, Caprin2, Cavin4, Ccbe1, Cd83, Cdc37l1, Cdc7, Cdh24, Cdh7, Cer1, Chordc1, Chrm2, Chrna4, Cib1, Clcf1, Cldnd2, Clic6, Col11a1, Col16a1, Crebl2,
Crebzf, Csrp1, Ctps1, Cubn, Cxcl5, Cygb, Dcp2, Ddx11, Ddx31, Ddx4, Dnaaf19, Dnajc27, Dppa4, Dsg4, Duox1, Dync2h1, Edil3, Efcab7, Elavl2, Eml2, Endod1, Eno3, Epha1, Epha8, Ephb1,
Ergic2, Esrrb, F2rl2, FAM127A, Fam81b, Fbxo9, Ffar3, Flt3, Fn3k, Foxh1, Fxyd3, Fzd1, Galnt4, Galnt6, Gjc3, Glp1r, Glra3, Gls2, Glul, Gnrhr, Gpr160, Gpr20, Gpt2, Grin2d, Grin3a,
Gstcd, Gtsf1, H2aj, H2bc7, Has1, Hcn2, Hdac11, Heatr5a, Hes3, Hgsnat, Hilpda, Hjurp, Htr2c, Igbp1, Ikzf4, Il10, Il17rc, Il33, Insc, Irf6, Irx2, Iscu, Kbtbd3, Kcna2, Kcnab3,
KIAA0930, Kif18b, Kirrel1, Kntc1, KRTAP13-2, Lbh, Lgi3, Lgmn, Limk1, Llgl1, LOC100505767, Loxl3, Lrr1, Lrrc3b, Lrrcc1, Ltbp3, Lynx1, Lypd6b, Map3k14, Map4k2, Mastl, Mettl15, Mia2, Micos10, Minpp1,
Mob2, Mobp, Mog, Mpl, Ms4a3, Mtmr2, Mttp, Mycbpap, Nacc2, Naglu, Nat8l, Nbas, Ndufb5, Ndufs1, Ndufs8, Ndufv1, Nefh, Nell1, Nkrf, Nova1, Npas1, Nr1d2, Nrip2, Nsg1, Ntaq1,
Ntng1, Nudt13, Odad2, Olfm4, Opalin, OR1I1, Or2ag1, Or2b11, Or4k5, Or52b4, Osbpl9, Otop3, Pabir2, Panx2, Paqr5, Pate2, Pax3, Pcgf5, Phb1, Pi15, Pigl, Pik3r6, Pitx2, Pld5, Plekha8,
Plekhh1, Pnkd, Pnpla6, Poc1b, Popdc2, Ppie, Ppm1n, Praf2, Prc1, Psd4, Ptpn11, Pvalb, Pygm, Qdpr, Rbm39, Rbms3, Rbpms2, Rcan2, Rdx, Rfx6, Rgs6, Ribc1, Rln1, Rnaseh2b, Rnd1,
Rwdd4a, Sars2, Scn1a, Scn3a, Sema3f, Serpinb9, Sertad3, Slc12a5, Slc17a6, Slc25a25, Slc39a14, Slc45a1, Slc45a4, Slc46a3, Slc6a11, Slc8a3, Slco4c1, Slfnl1, Slitrk6, Smarcd2, Snapc2, Socs5, Sp1, Specc1, Spink1,
St3gal6, Stag3, Supv3l1, Surf1, Syt2, TAS2R10, Tbc1d22a, Tcf7l2, Tdp2, Tektl1, Tfap2d, Th, Tlx1, TMEM110-MUSTN1, Tmem145, Tmem212, Tmem239, Tmem45b, Tmprss3, Tnc, Tnfsf13, Trim8, Trnt1, Trpm1, Tspan2,
Ttn, Ttpa, Ttyh2, Tubd1, Tubgcp3, Ufsp2, Ugdh, Ugt2a2, Unc5b, Usp42, Usp8, Vamp1, Vamp4, Vamp5, Vwa5b2, Wscd1, Zfp560, ZNF175, ZNF205, ZNF358, ZNF395, ZNF502, ZNF566, ZNF606, ZNF726,
Zswim5

Down-regulated or lower (300):
Abhd2, Abhd5, Accs, Acer1, Acot12, Actn4, Adamts15, Adamts6, Adgrg6, ADH1C, Adh7, Ahsg, Aicda, Ajap1, AKR1C3, Alg10, Alpk1, Alpk2, Ankk1, Apoc2, Aqr, Arid5a, Atad2, Atf3, B3gat2,
B3gnt7, Bcl7c, Bcl9l, Bcorl1, Bhmt, Bpifb2, Btg3, Btla, C14ORF119, C19ORF25, C1ORF74, C5ORF45, C8ORF37, C8ORF74, Capza3, Casq1, Ccdc154, Ccdc80, Ccdc83, Ccl2, Ccn4, Cd86, Cdh26, Cebpe, Cep152,
Cep350, Chlsn, Cinp, Cisd3, Cldn10, Clec12a, Clhc1, Ccr4, Cntd1, Cntf, Cpne2, Cpsf4l, Cpxcr1, Creb1, Creb3l3, Crhr2, Cripto, Crybb1, Csf3, Ctdspl, Ctsz, Cxcl10, Cxcr1, Cyb5rl, Cyp26b1,
CYP2C8, Ddah2, Dhx40, Dkk1, Crp, Dmp1, Dnai2, Dnase2a, Dppa2, Dpyd, Egfl6, Eif4enif1, Enpp3, Esr2, F2, Fabp6, Fbxo36, Fdxacb1, Fezf1, Fgf6, Fkbp11, Fmo5, Fndc3b, Fosl2, Foxr1,
Frg1, Fuz, Fxyd1, Gcnt2, Gmds, Gpr174, Gpr45, Gprc6a, Guca1a, Gucy2c, H2az2, Hbp1, Heatr6, Hesx1, Hgfac, Hivep3, Hoxa7, Hoxc5, Hsd17b2, Htr3a, Igfbp1, Il13ra1, Il16, Il17f, Il1rl2,
Il2rb, Il4, Il7, Insrr, Irx4, Jmjd8, Kctd21, Kctd6, Kif12, Kng1, Krt31, Krt84, Lama3, Laptm4b, Larp1, Lars2, Lclat1, Lhfpl1, Limd1, Lrrc63, Lrrc8a, Lvrn, Magt1, Matcap1, Mcrs1,
Mfap5, Mgmt, Miox, Mob1b, Mov10l1, Mpeg1, Mpig6b, Mpp4, Mrgpre, Msl1, Mthfd1l, Muc15, Myh3, Myo1e, Myoz1, Nab2, Ndp, Nek5, Nek7, Nipsnap3a, Nme3, Nphp4, Nphs2, Nr4a3, Nsmce1,
Nuak1, Or5i1, OR5J2, Orc5, Padi1, Pcdh8, Pcdhac1, Pcdhga3, Pcdhgb1, Pdzk1ip1, Pglyrp3, Pias3, Pibf1, Pla2g10, Plac1, Plbd1, Plscr4, Pnmt, Pnrc2, Poli, Rbp4, Polr3g, Pou2f1, Ppfia2, Ppm1d,
Prelp, Prlhr, Proc, Prss22, Ptgs2, Ptpdc1, Qpct, Rasd2, Rassf7, Rem2, Rfc3, Rgn, Rnf139, Rnf20, Rnf40, Rnf7, Ror1, Rpl3l, Rps13, Rsbn1l, Rspo2, S100a9, S1pr4, Saxo2, Scamp4,
Sdcbp2, Sdr16c5, Seh1l, Sgo1, Sh2d1a, Slc15a3, Slc16a7, Slc17a3, Slc25a31, Slc35d1, Slc44a3, Slc45a2, Slc4a11, Slc68a1, Lat2, Smg5, Smyd4, Snta1, Spag16, Spata13, Spn, Spry1, Srbd1, Stat5b, Stk4,
Stx19, Stx2, SULT1C3, Surf4, Susd3, TAS2R4, TAS2R7, Tbl1x, Tex22, Thumpd1, Timd4, Tlr8, Tm7sf2, Tmem117, Tmem185b, Tmem237, Tmem69, Tmem9b, Tnip3, Tor1a, Trim27, Trmt9b, Tspan31, Ttr, Txn1,
Ugt2b5, Uhrf2, Vma22, Vpreb3, Wfdc9, Xirp1, Yap1, Yipf7, Zbp1, Zbtb12, Zbtb22, Zc3h12c, Zdhhc13, Zdhhc18, Zdhhc19, Zfand5, Zfp354a, Zfp41, Zfp474, Zfp518a, Zfp672, ZNF446, ZNF623, ZNF764, Zswim3

Gene set: intermediate stratum of JcPV
